Organism: Homo sapiens
Source: Harmonizome dataset Pathway Commons Protein-Protein Interactions
Set type: interacting protein
Association: protein-protein associations from low-throughput or high-throughput protein-protein interaction data
Measurement: association by data aggregation

Genes (9):
ABHD6, ELN, LRIF1, OLFML3, PSMD4, RIF1, TMED9, UBC, UNC119

Gene set: CKMT2
creatine kinase, mitochondrial 2 (sarcomeric). Mitochondrial creatine kinase (MtCK) is responsible for the transfer of high energy phosphate from mitochondria to the cytosolic carrier, creatine. It belongs to the creatine kinase isoenzyme family. It exists as two isoenzymes, sarcomeric MtCK and ubiquitous MtCK, encoded by separate genes. Mitochondrial creatine kinase occurs in two different oligomeric forms: dimers and octamers, in contrast to the exclusively dimeric cytosolic creatine kinase isoenzymes. Sarcomeric mitochondrial creatine kinase has 80% homology with the coding exons of ubiquitous mitochondrial creatine kinase. This gene contains sequences homologous to several motifs that are shared among some nuclear genes encoding mitochondrial proteins and thus may be essential for the coordinated activation of these genes during mitochondrial biogenesis. Three transcript variants encoding the same protein have been found for this gene. [provided by RefSeq, Jul 2008] (NCBI Entrez Gene Database, 1160)
Link: http://www.ncbi.nlm.nih.gov/gene/1160
